MMS22L (Homo sapiens): relations recorded in curated interaction databases

MMS22L interacts with ASF1A (BioGRID) [PMID 21055984, 34079125]; ASF1B (IntAct/BioGRID) [PMID 17353931, 21055984, 28514442, 33961781]; B3GNT8 (BioGRID) [PMID 33961781]; BRCA1 (IntAct/BioGRID) [PMID 29656893]; DDB1 (BioGRID) [PMID 30779731]; EDNRB (BioGRID) [PMID 33961781]; ESCO2 (BioGRID) [PMID 30779731]; FBXW7 (IntAct/BioGRID/HPRD) [PMID 16169070]; GPR17 (BioGRID) [PMID 33961781]; GPR182 (BioGRID) [PMID 33961781]; GPR45 (BioGRID) [PMID 33961781]; H2AC11 (BioGRID) [PMID 33961781]; H2AC13 (BioGRID) [PMID 33961781]; H2AC15 (BioGRID) [PMID 33961781]; H2AC16 (BioGRID) [PMID 33961781]; H2AC17 (BioGRID) [PMID 33961781]; H2AC18 (BioGRID) [PMID 33961781]; H2AC19 (BioGRID) [PMID 33961781]; H2AC4 (BioGRID) [PMID 33961781]; H2AC8 (BioGRID) [PMID 33961781]; H2AJ (BioGRID) [PMID 33961781]; H2AX (IntAct/BioGRID) [PMID 28514442, 33961781]; H2BC1 (IntAct/BioGRID) [PMID 26186194, 28514442, 33961781]; H2BC10 (BioGRID) [PMID 33961781]; H2BC21 (BioGRID) [PMID 35271311].
MMS22L interacts with H2BC26 (BioGRID) [PMID 33961781]; H2BC4 (BioGRID) [PMID 33961781]; H2BC6 (BioGRID) [PMID 33961781]; H2BC7 (BioGRID) [PMID 33961781]; H2BC8 (BioGRID) [PMID 33961781]; H3-3A (BioGRID) [PMID 33961781]; H3-3B (BioGRID) [PMID 33961781]; H3-4 (BioGRID) [PMID 21055984]; H3C1 (IntAct/BioGRID) [PMID 26527279, 28514442, 33961781]; H3C10 (IntAct/BioGRID) [PMID 26527279, 28514442, 33961781]; H3C11 (IntAct/BioGRID) [PMID 26527279, 28514442, 33961781]; H3C12 (IntAct/BioGRID) [PMID 26527279, 28514442, 33961781]; H3C2 (IntAct/BioGRID) [PMID 26527279, 28514442, 33961781]; H3C3 (IntAct/BioGRID) [PMID 26527279, 28514442, 33961781]; H3C4 (IntAct/BioGRID) [PMID 26527279, 28514442, 33961781]; H3C6 (IntAct/BioGRID) [PMID 26527279, 28514442, 33961781]; H3C7 (IntAct/BioGRID) [PMID 26527279, 28514442, 33961781]; H3C8 (IntAct/BioGRID) [PMID 26527279, 28514442, 33961781]; H4C1 (IntAct/BioGRID) [PMID 28514442, 33961781]; H4C11 (IntAct/BioGRID) [PMID 28514442, 33961781]; H4C12 (IntAct/BioGRID) [PMID 28514442, 33961781]; H4C13 (IntAct/BioGRID) [PMID 28514442, 33961781]; H4C14 (IntAct/BioGRID) [PMID 28514442, 33961781]; H4C15 (IntAct/BioGRID) [PMID 28514442, 33961781]; H4C16 (IntAct/BioGRID) [PMID 28514442, 33961781].
MMS22L interacts with H4C2 (IntAct/BioGRID) [PMID 28514442, 33961781]; H4C3 (IntAct/BioGRID) [PMID 28514442, 33961781]; H4C4 (IntAct/BioGRID) [PMID 28514442, 33961781]; H4C5 (IntAct/BioGRID) [PMID 28514442, 33961781]; H4C6 (IntAct/BioGRID) [PMID 28514442, 33961781]; H4C8 (IntAct/BioGRID) [PMID 28514442, 33961781]; H4C9 (IntAct/BioGRID) [PMID 28514442, 33961781]; INO80C (BioGRID) [PMID 22939629]; MACROH2A2 (IntAct/BioGRID) [PMID 28514442, 33961781]; MCM2 (BioGRID) [PMID 21055985, 33961781]; MCM4 (BioGRID) [PMID 21055985]; MCM6 (BioGRID) [PMID 21055984, 21055985]; MCM7 (BioGRID) [PMID 21055985]; NCR3LG1 (IntAct/BioGRID) [PMID 28514442, 33961781]; NPTN (BioGRID) [PMID 33961781]; NPY2R (IntAct/BioGRID) [PMID 28514442, 33961781]; OPRM1 (IntAct/BioGRID) [PMID 28514442, 33961781]; PACC1 (IntAct/BioGRID) [PMID 28514442]; PINX1 (IntAct) [PMID 17353931]; PVR (IntAct/BioGRID) [PMID 28514442, 33961781]; RAD51 (BioGRID) [PMID 27797818]; RPA1 (BioGRID) [PMID 27797818]; RRP1B (IntAct) [PMID 20926688]; SSRP1 (IntAct/BioGRID) [PMID 21055985, 28514442, 33961781, 35271311]; SUPT16H (BioGRID) [PMID 21055985, 35271311].
MMS22L interacts with TONSL (IntAct/BioGRID) [PMID 21055984, 21055985, 21113133, 27797818]; UPF2 (BioGRID) [PMID 22939629]; VIPR2 (BioGRID) [PMID 33961781]; VIRMA (BioGRID) [PMID 29507755].